ARHGAP35 (Rho GTPase activating protein 35)
Homo sapiens, ChEA3 tissue library, osteoblast

Content: genes co-expressed with the factor in samples of this tissue

Co-expressed genes (300):
ZNF398 NIPBL BTBD7 CAMSAP2 MTDH ZMYM4 BAG5 BRD10 FHIP2A ASH1L DNAH10OS MAN1A2 PBRM1 RBAK ZXDB GTF2A1 USP47 USP24 SETD2 RBFOX2 HOOK3 AKAP11 TAOK1 TRAPPC11 ANKRD13C
UFL1 ZNF148 UBE3A BPTF ZNF41 PRDM10 BRAF SYNJ2 UGGT1 LMBR1 LATS1 SOS2 KLHDC10 TRIP11 AFF4 DDX6 FAM120A KAT6A CASD1 ZNF491 ATRN PHF20L1 UBR3 LMTK2 UBE4A
RAPGEF2 SLC30A9 KIF1B AP1G1 ZMYND11 ANKRD17 ICE1 ZNF354C PDZD8 INO80 KLHL9 HECTD1 EPRS1 IBTK TPP2 USP38 MAP1A RP11-113D6.10 CILK1 EXOC5 RSPRY1 MYO9A BICRAL DSTYK MINDY2
MED13 ZBTB21 SCAF11 ARID2 QSER1 TAF1 XPR1 KMT2E TASOR2 ARMCX5 ZNF304 ANKRD50 CFAP97 MON2 SLK ZNF12 ATXN7 PTAR1 FNDC3B MAPK1 DPY19L3 ZNF800 RPS6KA3 FKTN ZNF507
ASXL2 ELK4 TMEM43 ARB2A CLOCK DICER1 MAP3K2 MIA3 SMARCAD1 NF1 FARP2 TNPO3 SCAF8 LEMD3 SEC31A BACE1 RBM12B PDS5A ZNF134 AHNAK GSK3B SOS1 POLR3B STRN ZNF518A
ZNF441 PLEKHA8 SEC24B CRYBG3 EXOC8 FER TTC3 RELCH ZBTB11 USP34 ZNF615 LPGAT1 ZNF623 ZBTB14 ZYG11B CAMSAP1 NUFIP2 BCLAF1 URI1 KLHL20 DDI2 ARHGEF12 ZC3H11A KIAA0232 SPIN1
PRR14L GAPVD1 EPC2 BMPR2 NOTCH2 NCOR1 TNKS PPP1R12A KLF12 FBXO30 INO80D ARHGAP32 GLG1 FECH SPOPL RAB30 TMTC3 UGDH MBNL1 PRDM4 KMT5B STAM2 THUMPD1 TJP1 HCFC2
TET2 ATG2B SBNO1 SYNJ1 HYCC2 LCA5 RANBP2 KIDINS220 SPRED1 MTMR9 SPEN TNKS2 STAG1 NR2C2 ZNF644 CAMK2D CMTR2 CCDC6 CUL5 ESYT2 ARID4B FZD7 TMED10 LPP ZFYVE9
RALGAPB ZC2HC1A POGK HIPK1 SETX UBR1 ZKSCAN2 ZNF236 ZDHHC21 ZNF433 FAM114A1 KRAS TRAPPC8 SETD7 ZNF25 KMT2C RC3H2 SYNC GNG12 LONP2 CANX PJA2 PDIK1L NSD1 CTTNBP2NL
FBXO11 KCTD3 PPM1A ANKRD12 ZFP69 ZNF318 SETD5 ATXN1 RNF139 ZBTB41 CLTC IQGAP1 PIKFYVE FOXJ2 NIN SOCS6 SHOC2 ZHX1 ANKRD18EP GNAQ DOCK5 MORC3 ATAD2B SGMS2 PPP2R5E
ZFHX4 ARFGEF1 CDH11 ZXDA MAGI3 GPATCH2L ZNF548 TMF1 MSL2 PPIP5K2 ROCK2 MAP4K5 MYO1B DSTNP1 AAK1 NUDT11 SRPK2 SMG1 KMT2A BNIP2 SPAG9 SCYL2 NEMF ARRDC3 GNB4
SEC24D DHX29 CDC42BPA TMX2P1 CXXC5 CTNND1 USP9X IL13RA1 NHLRC2 MFAP3 SPECC1L ZFP30 OPA1 ZNF879 ZCCHC14 MACO1 CEP290 AKAP9 ZBTB1 STX6 NCOA2 SRGAP2C TDRD3 ANKIB1 TMX3
